FOXA2 (forkhead box A2)
Homo sapiens, ChEA3 tissue library, adipose

Content: genes co-expressed with the factor in samples of this tissue

Co-expressed genes (300):
CDC42BPG, SUSD4, MATN4, ESRP2, ESRP1, CTNND2, GRHL2, ZNF98, MAT1A, EPN3, FGFR3, SLC17A4, RAB17, C1orf116, CLDN3, EMID1, SLC34A2, GSTA7P, PTMAP8, NKX2-1, RP11-385M4.2, AC017081.2, ST13P18, ARL2BPP2, RP11-129H15.4,
RAB25, RP5-972B16.2, RP11-956A19.1, PSMC1P3, BRWD1P1, RP5-836E8.1, SEC14L3, RP5-934G17.6, RP4-580O19.2, AL138479.3, TUBB4BP2, RP11-334L9.1, PFN1P11, HSP90AB6P, AC078899.1, VTI1BP3, RP1-3E10.2, CDV3P1, HMGB1P12, RP11-759L5.2, RP11-815J4.5, CTD-2501O3.2, YWHAQP7, HNRNPH1P3, ZFYVE9P1,
HSPD1P7, HLA-DRB8, KRT18P43, HSP90B2P, RP11-804H8.5, PPP1R2P6, CNN2P10, RP11-447H19.1, RP11-481K9.4, CTD-2200P10.1, RP11-177C12.4, AC125238.2, CTNNA1P1, HSP90AA5P, RP11-416L21.2, RP11-90H3.1, B3GAT3P1, HNRNPKP1, RP11-39C10.1, UBBP4, CTC-448F2.3, RP11-267N12.2, RP6-218J18.2, SUMO1P1, PHF2P2,
RP13-75G22.1, RP11-1084J3.1, RP11-288C17.1, RP11-641C17.1, DAZAP2P1, UBBP1, RP5-854E16.2, TUBAP2, PKP4P1, RPL10L, CCT5P2, DDX6P1, PFN1P1, HSPA1L, CCNQP1, AC091654.7, RP11-615I2.3, YWHAEP5, IRX4, SFTA3, EIF4HP1, CBX3P5, PTP4A1P2, FCF1P6, RP11-77I22.4,
RP11-369G6.2, FLT1P1, SEPTIN7P8, RP1-22N22.1, RAP1AP, RP1-28C20.1, SEPTIN7P7, RP11-367J7.4, RP11-512F24.1, HNRNPA1P64, RP11-616L12.4, RP11-730G20.2, RPS19P1, RPS23P7, ENTR1P2, CTD-2102P23.1, FOXJ1, LGI3, CALM2P3, RP11-166J22.1, EEF1A1P27, CTB-85P21.1, SNX6P1, ARL6IP1P1, TBPL2,
TUBB8P6, RP11-252I13.1, CTD-2122P11.1, KLF2P3, RP11-666O2.5, PDIA3P1, SP3P, BTF3L4P3, IMPDH1P11, RPL21P6, RAP1BP1, RP11-77P16.1, RP11-286H14.4, PON1, CDC42P5, VTA1P2, CDK7P1, PRPF38AP1, RPL5P29, GNAI2P1, CFL1P4, RP11-452K20.1, SEC14L4, CYCSP48, SAR1AP1,
EIF3LP3, GYG1P3, RP11-355K23B.1, SBF1P1, MYL6P5, HMGN2P40, CTB-1I21.2, IGBP1P4, RPS4XP19, HLA-G, MSNP1, PTBP1P, SUMO4, TUBB1P1, RAB6C, AC017079.3, RPSAP31, ATP6V1E1P1, RP11-417L14.1, HNRNPA1P18, HNRNPCP10, RP11-343B5.1, RP11-361A23.3, RP3-406A7.3, RP1-182O16.1,
DNAJA1P5, SHC1P1, RP11-795H16.2, PLEKHB1, EIF4A1P6, RP11-272G22.2, GLP1R, RAP1GAP, SLC31A1P1, PSMC1P11, RP11-265B8.5, RP11-490K7.1, RP11-829H16.2, KRT8P24, DPH3P1, DNAJA1P3, RP11-1012A1.7, ACTG1P21, RP11-215P8.1, RP11-430C1.2, RPL10P1, RPL7P57, HNRNPA3P15, RP4-803A2.1, RP11-154D3.1,
RP4-775C13.1, BIN2P2, EEF1A1P29, RANP5, RP11-30M20.1, AC010492.2, RP11-305L7.5, RP11-126D17.1, RP11-329A14.2, KRT8P45, EEF1A1P10, EEF1A1P38, GBP6, ACTG1P11, ACTG1P2, RP11-389O22.4, CCT4P1, AHCYP7, RP11-104D3.2, HNRNPA1P56, ACTBP11, TINAG, RP11-147K6.2, AC009502.1, BTF3L4P1,
RPS3AP22, GMCL2, RP11-28P17.3, AC111200.7, MEMO1P3, RPL7P11, MYL6P2, RPL18P13, HNRNPA3P2, TMEM238, RP3-406A7.1, C1GALT1P1, RP1-136J15.5, VDAC2P2, EIF5P1, RP11-301G21.1, PKLR, RP11-567G24.1, RP11-137N23.1, EEF1A1P15, RPS4XP10, YWHABP1, RP11-241J12.3, RP13-88F20.1, WDR82P2,
EEF1A1P7, RP11-963H1.1, PROS2P, RP11-42O15.2, RPL29P24, HSPD1P8, BTBD10P1, HNRNPH1P2, HLA-K, CTC-235G5.2, RP11-214N15.5, RP11-296A18.5, AC068137.13, NPM1P46, TUBB8P9, RPL21P13, AC009413.2, THAP12P6, RPL4P4, RPSAP25, RP11-161H23.10, RPS15AP9, BZW1P1, RP11-440K22.1, H3P38,
PABPC3, AC006445.6, RPSAP23, RPS17P2, BTF3P4, COX5BP1, FASLG, NPM1P43, RP11-543B16.2, SLC25A5P5, RP11-313E4.1, RP3-486I3.4, RP1-146I3.1, CTD-2061E19.1, RPL31P11, RP11-574M7.2, LARP4P, PABPC1P10, ACTBP2, ACTBL2, RP11-30P6.1, EIF1P4, RPSAP28, BTF3P7, AC026271.5
